D-aspartate transmembrane transporter activity
Bos taurus, Gene Ontology annotations

Enables the transfer of D-aspartate from one side of a membrane to the other.

Identifier: GO:0140010
Parent terms: is a C4-dicarboxylate transmembrane transporter activity; is a D-amino acid transmembrane transporter activity
Aspect: molecular function
Evidence codes: IEA electronic annotation

Genes annotated directly (1):
- SLC1A1 (solute carrier family 1 member 1): enables, IEA
